Transcription factor: NR1H4 (nuclear receptor subfamily 1 group H member 4)
Species: Homo sapiens
Database: ChEA3 tissue library, other lower GI
Content: genes co-expressed with the factor in samples of this tissue

Co-expressed genes (300):
LRRC19, OAT, ANKS4B, PLD1, HNF4G, GK, SI, SULT1B1, SLC5A12, GIPC2, MEP1A, TDP2, ELOVL7, ADGRG7, PRKG2, A1CF, MTTP, CLRN3, SEMA6D, CDH17, LY75, EPCAM, VIL1, ZZEF1, SULT2A1,
ACE2, SLC17A4, MGAT4A, NHSL1, POF1B, HEPH, TM4SF20, TTC39B, PPARA, LPGAT1, APOB, ADAMDEC1, NR5A2, ATP1A1, AADAC, SELENOP, TEP1, LGALS2, ACOX1, DENND5B, UNC93A, KBTBD11, SLC27A2, CRACD, TNIK,
ATP8B1, SLC46A3, ALDOB, GUCY2C, MRO, PPIP5K1, USH1C, ABCC2, FABP2, NPY6RP, PCSK5, TINAG, MYO7B, PBLD, HKDC1, CORO2A, SLCO2B1, GOLIM4, GSTA1, RP11-407N17.3, PRR5L, RBP2, SLC2A2, BTNL8, SOX6,
MUC13, PTGER4, RNF128, PLA2G12B, GLS, LIPA, SLC6A4, MPP7, TNFRSF11A, AQP11, CLIC5, SLC7A9, TMEM45B, HHLA2, GDA, CPS1, NR3C2, GPD1, AGXT2, ABCC6, DNASE1, GPR160, SOWAHA, CYP3A5, ENTPD7,
DDC, GNG12, CLDN2, TMPRSS2, LCT, LGALS4, FUCA1, ABHD6, MXD1, ATP8A1, UNC5CL, BNIP5, MAF, PRODH, NTS, GATA6, SLC13A1, EPHX2, SAR1B, SEMA6A, NET1, RAVER2, MYO5B, KIF3B, LRRC66,
PLEKHB2, GCNT1, MYO1A, TSPAN3, ISX, TSPAN8, VPS35, FARP2, CRYBG1, LIMA1, SUCLG2, CHP2, XPNPEP2, ANO6, IRF8, NCOA4, STX3, RALGPS1, UGT8, GNS, NEDD4L, CEBPG, SLC17A5, CA13, ERAP1,
TMEM236, TJP2, SLC22A23, TLDC2, PLB1, B3GNT5, OSBP2, RAB11FIP1, CD163L1, HNF4A, ATP1B3, SMLR1, MACC1, CARMIL1, CCDC68, CERK, HEPACAM2, KB-1247B1.1, BTNL3, TMIGD1, ABHD3, C1orf115, CHPT1, MUC17, SLC30A10,
ALDH18A1, BMP5, FOLH1, MYO7A, ENTPD5, PTK2B, SLC35D1, MOGAT2, PIPOX, MCM6, NR1I2, LY75-CD302, CTSS, CYP2C19, PLS1, SLMAP, STX7, RP11-575G13.3, PDE3A, SLC6A19, SLC9A3, PLCXD2, SELENOI, PAG1, SFXN3,
SH3BGRL2, SERPINA1, PLAC8, SLC36A1, PFKFB2, TRIM14, PRELID2, RP11-1415C14.3, SLC23A1, MTMR11, SLC7A7, CLCA1, RP4-641G12.4, SLC39A5, COL6A5, ANPEP, GBP3, ADGRG4, ERBB3, ARL4A, DUSP16, CASP1, PLEKHS1, CDX2, MYORG,
REG4, FMO1, PDLIM5, REEP1, RAPGEF5, DSC2, MYO1D, IGSF3, SLC6A7, VAV3, IFNLR1, ENPP7, IL22RA1, CASK, GCH1, ATRN, GCG, AFG3L2, MB21D2, OTC, SYK, TMBIM6, ASAH2, TFEC, CGN,
CROT, VPS13A, BCL11B, RPS3AP39, PLEKHG6, RPS6KA3, RBM47, HSD17B11, SPTBN1, EPB41, CUBN, F2RL1, ACSS1, GALNT12, B3GNT7, EPPK1, TMCC3, SLC5A1, PTPRF, NPTN, ATP6V1B2, PCSK1, GALNT8, TDRD7, NANOGP6,
SLC6A20, GSTA2, EPB41L3, XK, MAPK13, TMEM164, SEC24A, BCL2L14, APOA1, PPARGC1B, CAMK2D, F13B, RBM22P5, ATOH1, PIK3C2B, FZD5, GALNT1, DEPDC7, MAGI3, GALC, CDS1, NDFIP2, HTR4, CAB39, PLEKHA7
